pharynx development
Danio rerio, FishEnrichr library Phenotype GeneRIF

Set type: genes linked to the term through PubMed papers that mention both

Genes (15):
atp2b1a, edn1, fgf8a, fgfr1a, fgfr2, foxi1, grhl3, nkx2-5, tbx1, vgll4a, vgll4b, vgll4l, wnt11, wnt4, wnt8a
